miR-18-5p
Homo sapiens, TargetScan Human 7.2

Method: predicted from conserved seed matches in 3' UTRs; 8mer sites are usually the strongest, then 7mer-m8 and 7mer-A1

Predicted targets whose best site is 7mer-a1 (27):
ANK3, C1orf21, CBX5, CLCN4, COLEC10, DUSP16, FUBP1, GAB2, HCN4, KCTD16, KLF7, NCOA2, NREP, ONECUT1, RASAL2, RNF19B, ROBO2, SATB1, SLC35E1, SLC6A6, UBE2G1, UQCRB, YPEL5, YWHAB, ZFP69B,
ZNF280C, ZNF394

Predicted targets whose best site is 7mer-m8 (199):
CCDC88A, PDGFC, CRIM1, WNT9A, ZC3H12C, AC137932.3, SLC2A13, MACIR, CDK19, FAM229B, BRWD3, QTMAN, CNR1, HIF1AN, NR1H2, AMIGO1, CAMKK2, ANKRD50, SYNCRIP, CDS2, RIMKLA, SH3KBP1, SGPL1, ERBB2, SNRK,
PLEKHA6, PHF19, NACC2, AC140061.12, NAA50, UBTD2, SIK3, NAV1, TENM3, BTG3, HOMER1, RNF145, NUFIP2, SIM2, LIF, SON, GLG1, ENDOD1, MTF1, KIAA0232, EHMT1, RTRAF, TBPL1, RAB5C, SPIN1,
ADD3, RBBP8, KCND3, KIT, MRPL27, HRK, KDM5B, TPM3, IGF2BP2, PAPPA, SMARCC2, TWF1, JAKMIP3, PSME3IP1, KLHL15, DIP2C, MANEAL, STRIP2, CLIP3, GPSM2, BMP2K, RABGAP1, ZFP36L1, THBS1, FER,
TENM4, TEX2, MYO1C, TRPC4, PLXNC1, POU2F1, UBP1, ALCAM, MESP1, ZNF618, PURB, GMPR, DAAM2, TRIB2, LAT, ATP13A1, TNRC6B, F3, PSD3, PPP6C, UBE2Z, CIMIP2B, WNT8B, FOSL2, JADE2,
PHAX, ORC2, MFRP, ASXL2, PRKACB, RTN2, SUCO, VSTM4, VPS13B, HMG20B, ISL2, GINS2, KIF3B, EXPH5, KPNA6, FNDC3B, RNF146, TLL2, HIF1A, FRS2, MBOAT2, GDF5-AS1, PDE1B, FCHSD2, ORAI3,
CAMK2N1, ROMO1, SLC35A3, NXT2, GTF2A1, OTX1, OLFML2B, FOXH1, TRIOBP, ZCCHC24, RASA2, STK4, LMO4, KCMF1, RAB22A, CHRM3, LIN54, PHF2, SMAD2, ADAT2, SPOUT1, DAB1, EPHA7, SOCS5, NRG2,
HSF2, CDK14, CDK2, FRYL, IGF1, ENC1, UNG, ZCCHC4, ATXN2L, FAF1, CDC42, PRDM6, KLHL20, CACNB3, SIX3, TMEM248, MDGA1, GNAS, CSRNP3, RCOR1, ANKRD52, INO80D, BHLHE22, XYLT1, ACACB,
ATP8A1, SULT4A1, DOCK4, VAT1L, INSYN2B, AEBP2, CCN2, CEP85L, TNFAIP3, SAR1A, CADM2, LNPEP, ONECUT3, TLL1, MBNL1, USP24, CEMIP2, NEO1, MIGA1, LIN28A, MEF2D, LSM14B, LPP, DPP10

Predicted targets whose best site is 8mer (95):
- SMG1 (SMG1 nonsense mediated mRNA decay associated PI3K related kinase)
- ABTB2 (ankyrin repeat and BTB domain containing 2)
- GIGYF1 (GRB10 interacting GYF protein 1)
- RAB9A (RAB9A, member RAS oncogene family)
- ATXN1L (ataxin 1 like)
- MAPK4 (mitogen-activated protein kinase 4)
- SORBS2 (sorbin and SH3 domain containing 2)
- KCNJ2 (potassium inwardly rectifying channel subfamily J member 2)
- CDH6 (cadherin 6)
- TIMCC (TIM double twin CX3C motif chaperone)
- CREBL2 (cAMP responsive element binding protein like 2)
- PNISR (PNN interacting serine and arginine rich protein)
- XYLT2 (xylosyltransferase 2)
- ATXN1 (ataxin 1)
- PHC3 (polyhomeotic homolog 3)
- ZBTB44 (zinc finger and BTB domain containing 44)
- NACC1 (nucleus accumbens associated 1)
- TRAPPC8 (trafficking protein particle complex subunit 8)
- HEATR5A (HEAT repeat containing 5A)
- SLC50A1 (solute carrier family 50 member 1)
- THBD (thrombomodulin)
- ERI1 (exoribonuclease 1)
- MAP7D1 (MAP7 domain containing 1)
- ESR1 (estrogen receptor 1)
- CCND2 (cyclin D2)
- BEND3 (BEN domain containing 3)
- FBXL3 (F-box and leucine rich repeat protein 3)
- PTGFRN (prostaglandin F2 receptor inhibitor)
- RUNX1 (RUNX family transcription factor 1)
- MAPK1IP1L (mitogen-activated protein kinase 1 interacting protein 1 like)
- STAM2 (signal transducing adaptor molecule 2)
- BBX (BBX high mobility group box domain containing)
- DDI2 (DDI proteasomal shuttling factor 2)
- RORA (RAR related orphan receptor A)
- ZNF704 (zinc finger protein 704)
- FGF1 (fibroblast growth factor 1)
- TMEM170B (transmembrane protein 170B)
- CNTNAP1 (contactin associated protein 1)
- KCNA2 (potassium voltage-gated channel subfamily A member 2)
- ZBTB4 (zinc finger and BTB domain containing 4)
- HMGCS1 (3-hydroxy-3-methylglutaryl-CoA synthase 1)
- SOX6 (SRY-box transcription factor 6)
- PATJ (PATJ crumbs cell polarity complex component)
- HMBOX1 (homeobox containing 1)
- SH3BP4 (SH3 domain binding protein 4)
- NOTCH2 (notch receptor 2)
- HCFC2 (host cell factor C2)
- DIRAS2 (DIRAS family GTPase 2)
- GCLC (glutamate-cysteine ligase catalytic subunit)
- VMA21 (vacuolar ATPase assembly factor VMA21)
- KDM2A (lysine demethylase 2A)
- GRWD1 (glutamate rich WD repeat containing 1)
- KCNA1 (potassium voltage-gated channel subfamily A member 1)
- FBXO28 (F-box protein 28)
- ZFP62 (ZFP62 zinc finger protein)
- ZNF367 (zinc finger protein 367)
- SLC12A6 (solute carrier family 12 member 6)
- SMAP2 (small ArfGAP2)
- NEDD4 (NEDD4 E3 ubiquitin protein ligase)
- CCDC171 (coiled-coil domain containing 171)
- FZD3 (frizzled class receptor 3)
- FAM3C (FAM3 metabolism regulating signaling molecule C)
- TAL2 (TAL bHLH transcription factor 2)
- DICER1 (dicer 1, ribonuclease III)
- MARCHF5 (membrane associated ring-CH-type finger 5)
- ZCCHC3 (zinc finger CCHC-type containing 3)
- ETV6 (ETS variant transcription factor 6)
- ZBTB47 (zinc finger and BTB domain containing 47)
- JMY (junction mediating and regulatory protein, p53 cofactor)
- NCOA1 (nuclear receptor coactivator 1)
- MYLK (myosin light chain kinase)
- ATM (ATM serine/threonine kinase)
- TAOK1 (TAO kinase 1)
- TTPAL (alpha tocopherol transfer protein like)
- CLCC1 (chloride channel CLIC like 1)
- UHMK1 (U2AF homology motif kinase 1)
- CTDSPL (CTD small phosphatase like)
- NEDD9 (neural precursor cell expressed, developmentally down-regulated 9)
- IRF2 (interferon regulatory factor 2)
- RAB11FIP2 (RAB11 family interacting protein 2)
- PDE4D (phosphodiesterase 4D)
- HSF5 (heat shock transcription factor 5)
- PARD6B (par-6 family cell polarity regulator beta)
- ZBTB20 (zinc finger and BTB domain containing 20)
- ANKRD13C (ankyrin repeat domain 13C)
- MAP3K1 (mitogen-activated protein kinase kinase kinase 1)
- KCNH7 (potassium voltage-gated channel subfamily H member 7)
- CHRM2 (cholinergic receptor muscarinic 2)
- TRIM2 (tripartite motif containing 2)
- NR3C1 (nuclear receptor subfamily 3 group C member 1)
- PTP4A3 (protein tyrosine phosphatase 4A3)
- NFAT5 (nuclear factor of activated T cells 5)
- EPB41L1 (erythrocyte membrane protein band 4.1 like 1)
- BRWD1 (bromodomain and WD repeat domain containing 1)
- PTPMT1 (protein tyrosine phosphatase mitochondrial 1)
